HOXB1 (homeobox B1)
Homo sapiens, ChEA3 tissue library, lymphatic

Content: genes co-expressed with the factor in samples of this tissue

Co-expressed genes (300):
RESP18, AC127383.1, CYP4F9P, RP11-69L16.6, PRMT5P1, KRT18P27, GS1-388B5.4, AC023128.2, RP5-879K22.1, RP11-11A9.1, OR6R1P, RARRES2P10, PRR13P7, RP5-892G5.2, RP11-192B18.1, USP9YP8, USP9YP20, TAS2R16, ZNF736P11Y, RP11-151G12.2, KRT8P51, RP11-11A9.2, RP11-316E14.2, SLC25A39P2, RP11-72K17.2,
KRT18P42, RP11-366I13.3, TAAR4P, RP11-445O16.2, KATNBL1P4, RP11-613F22.7, CICP22, CYP11B1, RP11-629P16.1, TEKT3, SLC9B1P2, CYCSP33, RP1-232L22__A.1, CYLC1, FRG2DP, RP11-351E7.2, CTA-85E5.7, BUB1B-PAK6, TRBVA, RP11-751L19.1, ACER1, IMPDH1P4, SULT1C2P2, OR2AF1P, RPL7L1P11,
AC034198.7, OR7H1P, FKBP4P7, VDAC1P12, CCT4P1, P2RY10BP, RP11-322L17.1, RP11-739N20.3, AC025750.7, C16orf96, SETP20, RPL35AP3, RPS15AP27, HMGN1P26, SPZ1, AC004159.1, MTCO3P29, SUPT20HL1, ALG1L3P, RP11-47F1.1, RP11-556O9.3, NDUFA5P3, AC009517.2, RP11-476I15.5, SEPHS1P7,
RP11-578F21.9, AC005722.4, RP11-18B3.3, SDC4P, AC007562.1, RP4-635A23.3, RP11-753C18.8, RP11-331F4.1, RP11-582E3.5, RPS12P31, RP11-366M4.17, TCP11X1, CRYBA1, RP11-312J18.3, RP11-730A19.7, COX20P2, HMGB3P2, PRSS45P, C6orf58, E2F6P3, RP11-126D17.1, RP11-283C24.2, MTND2P16, RP11-278L15.7, RP11-548K12.4,
KRT18P55, TPSD1, MTND2P7, CTD-2323K18.2, NCAPGP1, AC079753.5, RP11-329N22.2, ZFRP1, RP11-157L3.3, CLK3P2, HMGB3P17, DAZAP2P1, KRT8P45, RP1-97D16.1, RP11-294L11.1, OR13D1, RP11-382B18.3, RP11-561N12.1, ACTR3P2, RP11-331H13.1, RPL10AP3, MRRFP1, RP11-572F4.1, RP11-680L20.1, RP11-344L21.1,
GJA1P1, NIPA2P1, TPRX2, RP11-478B9.2, TRGV6, OR6C74, GPS2P2, SLC35G3, MTND4LP24, TMED10P1, KRTAP10-6, RP5-965K10.3, IL2, RP11-1007J8.1, ARL6IP1P3, AL049758.2, RP3-352A20.1, KRT8P3, CTB-2L9.1, RP11-106J23.1, RP11-75L1.6, RPL23AP69, ST13P16, RPL23AP4, UGT1A13P,
DNAJA1P5, PPIAP28, OR2M2, RP4-796I17.5, RP11-136H13.2, ATP5PBP4, CTD-2651B20.2, PROP1, CH507-152C13.4, GOLGA6L2, SLC25A15P4, DUX4L33, PPP1R26P5, RP11-432M8.5, OR4D1, RP11-6B19.3, CTD-2224J9.8, TEKTL1, AC004938.5, CT476828.20, OR6U2P, AC018641.7, RPL7P5, CT476828.21, CT476828.5,
E2F4P1, ZIC3, LARP4P, RP11-485B17.10, KCNV2, RP3-520B18.1, KCNC1, CH17-248H7.3, RP11-111F5.6, SLC22A6, EMX1, FAUP1, RP11-385D13.1, RPS24P7, STK25P1, RP11-578F21.2, RP11-536C10.11, KRTAP10-12, HMGN1P15, RP11-68E19.1, RP11-19G24.2, HTR1A, FAM166AP5, LHX5, CTD-3214H19.12,
CTC-470C15.1, SALL1P1, RP13-210D15.8, MTND2P6, RP11-214J9.1, RP11-529A4.12, SLC25A5P4, RPL23AP41, CAGE1, RP11-321A17.3, RPL23AP78, AC004911.2, AC011290.5, DUX4L17, SALL4P2, RFESDP1, RP11-989E6.11, LGALS4, USP17L9P, KRT18P8, POLRMTP1, TIMM8AP1, RPSAP71, EIF4A1P11, KRT17P3,
RP11-1259L22.2, CCNB1IP1P1, SSU72P1, CDC27P1, RPL23AP49, AP000925.2, KRTAP10-13P, RP11-798K23.3, DPPA2P1, RP11-416L21.2, NDUFB9P2, RP11-543B16.2, ZCCHC12, MTCYBP19, RP11-492I2.1, RP11-209D20.2, IFITM5, RP11-69M1.4, DUX4L19, RP3-406C18.2, RP11-160A9.3, RPL7L1P9, RPL5P21, IFNL2, TSNAXIP1,
DRD5P2, BARHL2, GTF2IP14, RP11-404K5.2, MARCHF10, OR2H5P, RPS12P5, EIF4EP5, PRKACG, AC009299.4, RP11-715L17.1, BSNDP4, AL161905.1, RP11-467N20.7, MYCLP1, EOLA1, ADAM1B, CRHR1, YY2, RP11-565H13.3, RPL23AP56, GABRR2, HNRNPA1P38, RP11-184C23.1, EPGN,
BOD1L2, ATP5PBP6, WBP1LP6, RP11-702C7.2, KRTAP12-4, FAM47DP, DEFB118, RP11-20B24.3, LRRC30, ANKRD55, KRTAP10-4, SEM1P1, RP11-1217F2.17, MYMK, SLC8A3, RPS26P35, GDF5, AP000593.5, RP6-218J18.2, ASS1P4, FAM231A, DDX3P1, ZAR1L, RP11-12D5.5, PPIAP16
